Gene list: lat2
Organism: Homo sapiens
Source: Harmonizome dataset GeneRIF Biological Term Annotations
Set type: biological term
Association: gene-biological term associations from literature-supported statements describing functions of genes
Measurement: association by literature curation
linker for activation of T cells family, member 2. This gene is one of the contiguous genes at 7q11.23 commonly deleted in Williams syndrome, a multisystem developmental disorder. This gene consists of at least 14 exons, and its alternative splicing generates 3 transcript variants, all encoding the same protein. [provided by RefSeq, Jul 2008] (NCBI Entrez Gene Database, 7462)

Genes (11):
- LAT2 (linker for activation of T cells family member 2)
- RUNX1 (RUNX family transcription factor 1)
- RUNX1T1 (RUNX1 partner transcriptional co-repressor 1)
- SLC16A10 (solute carrier family 16 member 10)
- SLC3A2 (solute carrier family 3 member 2)
- SLC7A5 (solute carrier family 7 member 5)
- SLC7A8 (solute carrier family 7 member 8)
- SLCO1A2 (solute carrier organic anion transporter family member 1A2)
- SLCO1C1 (solute carrier organic anion transporter family member 1C1)
- SLCO3A1 (solute carrier organic anion transporter family member 3A1)
- SLCO4A1 (solute carrier organic anion transporter family member 4A1)
